# Pknox1 (Pbx/knotted 1 homeobox) (part 2 of 2)

Organism: Mus musculus
Source: UniBind robust binding sites
Method: ChIP-seq peaks with a well-placed motif match, within 1000 bases of a transcription start site; from most of the collection's experiments

Genes with a site, most supported first, continued:
AI480526, Abcb9, Ogfod2, ENSMUSG00000085433, Cdk2ap1, Rilpl2, Gtf2h3, Eif2b1, Tctn2, Atp6v0a2, Bri3bp, Gm43474, Tmem132d, Asl, Rabgef1, Tyw1, Rcc1l, B230377A18Rik, Limk1, Bud23, Dnajc30, Baz1b, Por, Ssc4d, Lrwd1,
Alkbh4, Ift22, Ephb4, Pop7, 9130604C24Rik, Mepce, Zcwpw1, Zscan21, Trappc14, 6330418K02Rik, A430033K04Rik, Gm38232, Dnaaf5, ENSMUSG00000086873, Mafk, Snx8, Eif3b, Ap5z1, Tnrc18, Actb, Fam220a, Smim10l3, Pdap1, Bud31, Zfp655,
Lnx2, Polr1d, Gm42791, 5930430L01Rik, Brca2, Stard13, Thsd7a, Samtor, Gm4876, Tspan12, Gm30270, Mir129-1, Hilpda, Tspan33, Ahcyl2, ENSMUSG00000087846, Lncpint, 2210408F21Rik, Exoc4, Akr1b1, Cald1, Cyren, Stmp1, Trim24, Ubn2,
Parp12, 4930599N23Rik, Zyx, Tcaf1, Tpk1, Ezh2, Pdia4, Tra2a, Ccdc126, Fam221a, Gm15050, ENSMUSG00000085696, Hoxa3, Gm28308, Hoxa9, Ggct, Mindy4, Fam13a, Capg, Pcgf1, Mogs, Rtkn, Mob1a, Stambp, ENSMUSG00000107926,
Spr-ps1, Nfu1, Rab7, Gm44207, ENSMUSG00000107397, Rbsn, ENSMUSG00000097462, Kbtbd8, ENSMUSG00000085413, Gm44107, Srgap3, Gm44081, Tatdn2, Sec13, Hrh1, Gm44331, Tmem40, Washc2, 9530062K07Rik, Lrtm2, Rad52, ENSMUSG00000097831, Foxj2, Clstn3, Grcc10,
Rnu7, Cdca3, Usp5, Ptms, Zfp384, Chd4, Mir7045, ENSMUSG00000030337, Tnfrsf1a, Tspan9, ENSMUSG00000107946, 2310001H17Rik, Gm47861, Klra2, Dusp16, Crebl2, Gpr19, 2810454H06Rik, Gprc5a, Gm36582, H2aj, ENSMUSG00000105415, Pde6h, Strap, Pyroxd1,
C2cd5, 4930579D09Rik, Bcat1, Irag2, Gm21814, Tsen34, Mboat7, Leng9, Tmem238, Ube2s, Zfp524, Gm44973, Zfp78, Clcn4, Mir5620, Zscan18, ENSMUSG00000109594, Zfp329, Mzf1, Selenow, Bicra, Tmem160, Six5, Eml2, Opa3,
Tomm40, Lncob1, Pvr, ENSMUSG00000090075, Rpl7a-ps8, Prr19, B9d2, Ccdc97, Axl, Pld3, 2310022A10Rik, Zfp780b, Psmc4, Fbl, ENSMUSG00000109015, Zfp36, Gm44710, Gmfg, Fbxo17, Sirt2, Nfkbib, Actn4, Ggn, Dpf1, Zfp84,
Cox7a1, Tbcb, Polr2i, Arhgap33, Rbm42, Pop4, Gm28453, Zfp619, Etfb, Etfbl, 1700028J19Rik, 2410002F23Rik, Gm28496, Atf5, ENSMUSG00000074141, Nup62, Ap2a1, Gm15545, Prmt1, Irf3, Bcl2l12, Pih1d1, Odad1, Gm45442, Gm45628,
Misfa, Gm2788, Fancf, ENSMUSG00000088722, Tubgcp5, ENSMUSG00000096893, Tars3, Lysmd4, 1700112J16Rik, Ttc23, Gm44686, Slco3a1, Aen, Isg20, Abhd2, ENSMUSG00000108387, Rccd1, Crtc3, Mex3b, ENSMUSG00000109383, Uvrag, Gm45185, Arhgef17, ENSMUSG00000110301, Gm45319,
Pgap2, Nup98, Rrm1, Zfp143, ENSMUSG00000073867, ENSMUSG00000109808, Btbd10, Psma1, Gm45155, Syt17, Vps35l, ENSMUSG00000108979, Ubfd1, Ears2, Eif3c, Gm25579, Cln3, Apobr, Bola2, Slx1b, Aldoa, Fimp1, Taok2, Phkg2, Gm28198,
Mcmbp, Fgfr2, Chst15, ENSMUSG00000109598, Ptpre, 5830432E09Rik, 9430038I01Rik, Lrrc27, Stk32c, Gm45328, Bet1l, Ric8a, Gm45785, Ifitm2, Gm45717, Rnh1, Tmem80, Pidd1, Cd151, Gm10575, Chid1, Mob2, Lsp1, Tssc4, Cttn,
Fadd, Mrgprf, Map2k7, Gm49320, Snapc2, Shcbp1, Gm45042, Naxd, Cars2, Tubgcp3, Atp11a, Cul4a, Pcid2, Rasa3, Tdrp, Ckap2, Polb, Kat6a, Zmat4, Adam18, Adam9, Tm2d2, Gm45237, Letm2, ENSMUSG00000043794,
Hgsnat, Gm45411, Eif4ebp1, Gm9951, ENSMUSG00000109869, Saraf, Tusc3, Micu3, Slc25a4, Helt, Gm45253, Casp3, Primpol, Spcs3, Glra3, Galnt7, Hpf1, Gm16178, Palld, Ddx60, Gm45418, Msmo1, Gm24677, Zfp964, Pbx4,
Gm45546, Lsm4, Myo9b, Haus8, Ano8, Ap1m1, Smim7, Mcm5, Arhgap10, ENSMUSG00000097882, Gm8077, Smarca5, Pkn1, Asf1b, Gm10644, Gm26887, Gm50464, Calr, ENSMUSG00000087685, Dnaja2, Lonp2, Gm10637, Nod2, Gm45640, Irx5,
Arl2bp, Adgrg1, Usb1, Zfp319, Dync1li2, ENSMUSG00000110630, Matcap1, ENSMUSG00000110611, Elmo3, Fhod1, Slc9a5, Ranbp10, Nutf2, ENSMUSG00000110586, Vps4a, Gm16208, Cyb5b, Ap1g1, Kars1, Terf2ip, Gcsh, Adad2, Klhl36, Gse1, Mir7687,
Foxc2, ENSMUSG00000097812, Aprt, Acsf3, Gm39271, Mc1r, Afg3l1, 4732419C18Rik, Gm45866, Galnt2, Pgbd5, 2310022B05Rik, Tarbp1, ENSMUSG00000110498, Gm31718, Rbm34, Pard3, Nrp1, Mir1903, Cep57, Fam76b, Cwc15, Kdm4d, Bkgd, Taf1d,
Slc36a4, Zfp426, Mrpl4, ENSMUSG00000097439, Tmed1, Smarca4, Spc24, Dock6, Prkcsh, Odad3, Ecsit, Matcap2, Prdm10, 4930517E14Rik, Gm27163, Ets1, Pate1, Chek1, Gramd1b, Mir100hg, Mir125b-1, Gm28119, Sc5d, Rnf26, Gm26737,
Gm49380, Hinfp, Hmbs, Vps11, Gm47204, Bcl9l, Arcn1, Ift46, Pcsk7, Rnf214, Pafah1b2, Bud13, Zw10, ENSMUSG00000105991, Poglut3, Acat1, Tspan3, Hmg20a, Peak1, Sin3a, Csk, Hexa, Larp6, Rplp1, Glce,
Mir5133, Cln6, Smad3, Hacd3, Dpp8, Parp16, ENSMUSG00000095738, Mtfmt, Pclaf, Csnk1g1, Trip4, Aph1c, Gm17098, Gm22145, Prtg, Cilk1, Cd109, Cdc50a, 4930429F24Rik, Ibtk, ENSMUSG00000103715, Snx14, ENSMUSG00000094179, ENSMUSG00000094263, Snhg5,
Morf4l1, ENSMUSG00000065346, Zbtb38, Nmnat3, Mras, Dzip1l, Cep63, Anapc13, Cdv3, Tmem108, Atp2c1, Rbm15b, Manf, ENSMUSG00000090207, Tusc2, Naa80, Mst1, Rnf123, Usp4, Gm24259, Ip6k2, Gm23034, Pfkfb4, Gm38004, Cdc25a,
Als2cl, Tmie, Stt3b, Tgfbr2, Rbms3, Gm17396, Cmc1, Gm17399, Vill, Acaa1a, Csrnp1, ENSMUSG00000111639, 5830454E08Rik, Sec22c, Gm35454, Lars2, ENSMUSG00000110834, 2010315B03Rik, Ppp2r3d, Plp2, Praf2, ENSMUSG00000088211, Wdr13, Atp6ap2, Kdm6a,
Rp2, Uba1, Araf, Zfp300, Slc25a5, Nkrf, Cul4b, Mcts1, Rbmx2, Gpc4, Pabir2, Ints6l, Slc9a6, Rbmx, Zic3, Sox3, ENSMUSG00000087565, Ids, F8a, Bgn, Rpl10, Gm14846, Atp6ap1, Ikbkg, G6pdx,
Pdk3, Arhgef9, Las1l, Yipf6, Eda, Pdzd11, Kif4, Uprt, Magee1, Lpar4, Nap1l3, Diaph2, Tceal9, Tmsb15l, Tmsb15b1, 4933428M09Rik, Morc4, Tmem164, Pak3, Amot, Phf8, Ribc1, Smc1a, Siah1b, Pir,
Gm1720, Frmpd4, Gm15261, ENSMUSG00000079671, Tcf24, ENSMUSG00000104025, Prex2, Eya1, Stau2, Eloc, D030040B21Rik, Tmem70, Mcm3, Gm20587, Paqr8, 6720483E21Rik, Lmbrd1, Imp4, Vma22, Arhgef4, Smim39, Gm28415, Gm38049, Neurl3, Lman2l,
ENSMUSG00000102650, ENSMUSG00000101395, Gm3489, Col3a1, ENSMUSG00000105211, Gm38211, Tmeff2, Gm28320, Asnsd1, Gm28551, Asdurf, Coq10b, ENSMUSG00000103030, Aox3, Gm20257, Casp8, Bmpr2, ENSMUSG00000088973, ENSMUSG00000100811, Mettl21a, Gm28982, Idh1, Gm28925, Gm28926, Lancl1,
ENSMUSG00000099707, ENSMUSG00000094655, ENSMUSG00000094050, Smarcal1, Farsb, Gm22786, Prss56, Atg16l1, Ugt1a7c, Ube2f, Hes6, Gm19085, Twist2, Ankmy1, Serpinb8, ENSMUSG00000101386, Insig2, Gm37174, Gm28857, Rassf5, Plekha6, Gm28441, Ppfia4, Tmem9, Nr5a2,
ENSMUSG00000102277, Nek7, Lhx9, Crb1, Ptgs2, Ptgs2os, Gm9687, Rasal2, Suco, ENSMUSG00000092188, Tiprl, ENSMUSG00000088618, Gm7626, Hsd17b7, 3110045C21Rik, Cfap126, Fcer1g, Ndufs2, Ufc1, Dedd, Igsf8, Dusp23, Grem2, Fh1, Cox20,
Psen2, Lefty1, Lbr, Fbxo28, ENSMUSG00000102234, Gm37542, Mia3, Rab3gap2, Eprs1, ENSMUSG00000097261, Esrrg, Rps6kc1, Gm38161, Gm37168, Ints7, Dtl, A130010J15Rik, A330023F24Rik, Gm37027, Zc3h12d, Rab32, Aig1, Olig3, ENSMUSG00000111447, Mir7663,
LOC139637970, Echdc1, ENSMUSG00000110830, Hey2, Rwdd1, Gm48045, Fyn, Mfsd4b3-ps, Gtf3c6, ENSMUSG00000065870, Snord3a, ENSMUSG00000038491, Gpr6, Mical1, ENSMUSG00000085666, Afg1l, ENSMUSG00000111293, Cep85l, Gm47641, Gm36229, Gm47917, Vsir, Gm48086, Gm28447, Sar1a,
ENSMUSG00000112581, Tysnd1, Aifm2, Vps26a, 1110002J07Rik, Gm26576, Jmjd1c, ENSMUSG00000112619, Pcnt, Lss, Krtap10-28, Lrrc3, Trpm2, Dnmt3l, Trappc10, Mir7659, Mir6907, Rrp1, Arid3a, ENSMUSG00000095615, Cirbp, Csnk1g2, Ap3d1, Sf3a2, Plekhj1,
Apba3, Mrpl54, Fzr1, Ncln, Tle5, ENSMUSG00000112110, Polr3b, ENSMUSG00000097309, Ric8b, ENSMUSG00000054027, Sycp3, Mybpc1, Mir1931, Lta4h, Nr2c1, Tmcc3, Tmcc3os, Gm47599, Kitl, Cep290, Tmtc3, Acss3, Otogl, ENSMUSG00000088553, Tbc1d15,
Cnot2, Yeats4, Gm48772, ENSMUSG00000096357, Nup107, ENSMUSG00000112711, ENSMUSG00000111926, Tbk1, D930020B18Rik, Avil, Dctn2, Ddit3, ENSMUSG00000092384, LOC139637967, Stac3, Gm16229, Coq10a, Erbb3, Rps26, Tmem198b, Rdh5, Slc35e4, Mtmr3, Ap1b1, Ewsr1,
Rhbdd3, Xbp1, Pgam2, Gm11966, Nudcd3, A730071L15Rik, Ddx56, Hus1, Fignl1, Sec61g, ENSMUSG00000085091, Ppp3r1, Vrk2, ENSMUSG00000068314, Gm12092, Acyp2, ENSMUSG00000085772, Mat2b, Nudcd2, Hmmr, Pttg1, Clint1, Thg1l, Rack1, Gm25296,
Trim41, Sqstm1, ENSMUSG00000093006, ENSMUSG00000086395, Carinh, Cdc42se2, Faxdc2, Gm5038, Zfp672, ENSMUSG00000087347, Zfp39, ENSMUSG00000086063, Rnf187, Trim17, H2ac25, H2bc26, ENSMUSG00000106175, Cops3, Rai1, Map2k3, Map2k3os, Gm45605, Epn2, Ulk2, Zswim7,
Ttc19, Ubb, Trim16, ENSMUSG00000086677, Snord118, Gm12306, Per1, Sat2, Tnfsfm13, Tnfsf12, Polr2a, Tmem95, Kctd11, Mir6924, 2810408A11Rik, Neurl4, Dlg4, Pelp1, Arrb2, Psmb6, Gm12319, Spag7, Rpain, Nup88, Dhx33,
Pimreg, Med31, 4930563E22Rik, P2rx5, Tax1bp3, Ctns, Shpk, Pafah1b1, Gm28180, Prpf8, Gosr1, Fam222b, Tlcd1, Mir7653, Unc119, Gm11417, Ccl2, Gm17268, Slfn9, Mmp28, E230016K23Rik, Ddx52, Dhrs11, 4930502E09Rik, Tbx4,
Brip1, Tubd1, Rps6kb1, Mir21a, Cltc, ENSMUSG00000095969, ENSMUSG00000088184, ENSMUSG00000098943, ENSMUSG00000105025, ENSMUSG00000098641, ENSMUSG00000104896, C030037D09Rik, Nme1, Nme1-nme2, Tob1, Ankrd40, Rsad1, Acsf2, Fam117a, Gm11521, Slc35b1, Gm29477, Hoxb9, Hoxb6, Mir10a,
Snx11, Pcgf2, Cwc25, ENSMUSG00000084168, B230217C12Rik, Stard3, 1700003D09Rik, Ormdl3, Rara, Ghdc, ENSMUSG00000089049, Stat5b, Mir6928, Retreg3, Tubg1, ENSMUSG00000064702, ENSMUSG00000065944, Dusp3, Cfap97d1, Hdac5, Mir8101, Hrob, Bloodlinc, Slc25a39, Nmt1,
Gosr2, C130046K22Rik, Nsf, Limd2, Psmd12, Prkca, Gm11656, Map2k6, ENSMUSG00000020624, Cdc42ep4, Dnai2, Gm11699, Cdr2l, Nt5c, Jpt1, Recql5, Sap30bp, Acox1, Ten1, Srp68, Sphk1, Ube2o, Jmjd6, Mettl23, Mfsd11,
Srsf2, Snhg20, ENSMUSG00000054418, Cyth1, Chmp6, Aatk, Slc25a10, ENSMUSG00000086929, Cbr2, Csnk1d, Rab40b, Gm48511, Cenpo, Ptrhd1, 5033421B08Rik, Gm18114, Lpin1, E2f6, Gm49326, ENSMUSG00000112569, Pik3cg, Atxn7l1, Pnpla8, Gm47096, Gm43517,
Prkd1, Nubpl, Nkx2-1, Mia2, Fancm, Gm47870, Lrr1, Tmx1, Gm39473, Sgpp1, Rab15, Gm47218, Rdh11, Rad51b, Zfyve26, Exd2, Dpf3, Gm47681, Mideas, Jdp2, Gm47863, Ift43, Gstz1, Pomt2, Rin3,
Lyset, Moap1, Serpina3h, Glrx5, ENSMUSG00000113722, ENSMUSG00000097451, Gm47188, Gm26912, Tecpr2, Cinp, Inf2, Tex22, Akr1c14, ENSMUSG00000053499, Gm47507, Pfkp, Tbce, Gm48017, Gm26645, ENSMUSG00000097806, Inhba, B230303A05Rik, Mplkip, Sugct, Cdk13,
Gm47661, H3c11, Gm48356, H2bc8, H2ac8, H2bc6, ENSMUSG00000080741, H1f2, H3c3, H2ac5-ps, ENSMUSG00000106595, ENSMUSG00000085620, Foxf2, 1700018A04Rik, Gmds, ENSMUSG00000113965, D930007J09Rik, Serpinb9b, 4930447K03Rik, Gm47152, Gm47151, Cage1, Slc35b3, ENSMUSG00000096932, Gcnt2,
Elovl2, Nup153, Id4, Fgd3, Ippk, Cenpp, Nol8, Shc3, Gm22806, Gadd45g, Auh, Nfil3, Pdlim7, ENSMUSG00000113081, Gm47603, ENSMUSG00000102282, Gm7762, Zfp998, ENSMUSG00000097483, ENSMUSG00000114327, Zfp640, Gm7896, Zfp712, ENSMUSG00000114516, Zfp708,
Zfp759, Srd5a1, Nsun2, Ice1, D030007L05Rik, ENSMUSG00000113909, Irx1, Slc12a7, Erap1, Ell2, ENSMUSG00000114125, Glrx, Mctp1, ENSMUSG00000114522, Vcan, Zfyve16, Gfm2, Nsa2, Hexb, Map1b, Gm26559, Rad17, ENSMUSG00000052293, ENSMUSG00000078941, Adamts6,
Kif2a, 3830408C21Rik, Ercc8, Ndufaf2, Pde4d, Gpbp1, Arl15, Itga1, Gm49395, Emb, Gm17509, Mrps30, ENSMUSG00000097411, Pxk, ENSMUSG00000114909, Nr1d2, Mrps16, Usp54, ENSMUSG00000099966, Dusp13b, Gm56724, Gm32307, Zmiz1, Selenok, Tkt,
Prkcd, Eaf1, Mettl6, Ankrd28, Galnt15, Gm18909, Zfp488, A630023A22Rik, Npy4r, Syt15, Glud1, Wapl, ENSMUSG00000115007, ENSMUSG00000115275, 4933425B07Rik, Gm49319, Mapk1ip1l, ENSMUSG00000114977, Lgals3, Ktn1, Otx2, Osgep, Apex1, Rnase10, Trav13n-3,
ENSMUSG00000089469, Traj34, Traj33, Traj32, Mrpl52, Ppp1r3e, Cbln3, Khnyn, Cryl1, Ska3, Mrpl57, Cdadc1, ENSMUSG00000102151, Fdft1, Mtmr9, ENSMUSG00000114618, Stc1, ENSMUSG00000114833, Bmp1, Tsc22d1, Klf5, Tbc1d4, Fbxl3, ENSMUSG00000115247, 9330188P03Rik,
ENSMUSG00000097903, Rpl37, Lifr, Wdr70, Nadk2, Gm17044, 1810049J17Rik, Cdh18, Dap, Gm32618, Sdc2, Rpl30, ENSMUSG00000115685, Vps13b, Ncald, Rrm2b, Gm49312, Klf10, Cthrc1, Gm33301, ENSMUSG00000097232, Angpt1, Tmem74, Sybu, Gm19303,
Eif3h, Tnfrsf11b, ENSMUSG00000115200, Fbxo32, Gm15943, Rnf139, Gm49356, Trib1, ENSMUSG00000115752, Asap1, Efr3a, Them6, ENSMUSG00000099034, Eef1d, Gfus, Zfp707, ENSMUSG00000116120, ENSMUSG00000088128, Exosc4, Sharpin, Maf1, Scx, Dgat1, Zfp7, Gm49527,
Zfp647, Rbfox2, Il2rb, C1qtnf6, ENSMUSG00000068226, Card10, ENSMUSG00000084864, Pdxp, Micall1, ENSMUSG00000115971, Atf4, Tnrc6b, Mrtfa, 4930483J18Rik, 8430426J06Rik, Xpnpep3, St13, Csdc2, Poldip3, Rnu12, Tspo, Sult4a1, ENSMUSG00000116072, Parvb, Phf21b,
Lncppara, Cdpf1, ENSMUSG00000089680, Mov10l1, Hdac10, Plxnb2, Pus7l, Irak4, Pced1b, Ccnt1, Spmip11, Wnt1, Tuba1a, Gm49450, ENSMUSG00000095635, Atf1, Csrnp2, Tfcp2, 1110013H19Rik, Cela1, Gm35853, Mir1941, Krt86, Slc61a1, Aaas,
Gm36246, Sp1, Map3k12, Tarbp2, Calcoco1, Hoxc5, Hoxc4, Gm10830, ENSMUSG00000101356, Gm49482, Adcy9, Hmox2, Alg1, Mettl22, Tvp23a, Clec16a, Snx29, Cpped1, Cep20, Cebpd, Spidr, 2610318N02Rik, Mir130b, Mir301b, Sdf2l1,
Snap29, Pi4ka, Thap7, Gm49785, Med15, Ranbp1, Trmt2a, Arvcf, ENSMUSG00000087556, Gnb1l, Rtl10, Septin5, Abcf3, Gm15760, Mir7680, Dgkg, Rfc4, ENSMUSG00000116733, St6gal1, BC106179, Lpp, Ccdc50, Nrros, 1600019K03Rik, Parp14,
Arhgap31, Cd47, Col8a1, Gm18168, Hspa13, Nrip1, Map3k7cl, ENSMUSG00000085337, Atp5po, ENSMUSG00000087190, Dop1b, ENSMUSG00000116927, 1600002D24Rik, ENSMUSG00000076038, Prkn, Pacrg, Agpat4, Wtap, Afdn, Lnpep, Zfp54, Zfp51, Gm49691, Tnfrsf12a, Gm53023,
9530082P21Rik, Ccnf, Traf7, Nherf2, Zfp598, Msln, Mettl26, Pigq, Ggnbp1, Bak1, Gm26724, Gm10505, Nudt3, Gm49741, Zfp523, ENSMUSG00000117171, Rpl10a, Gm49889, Kctd20, ENSMUSG00000117080, ENSMUSG00000117007, Gm36199, ENSMUSG00000117575, Kank3, Kifc1,
Rps18, Vps52, Ring1, Mir219a-1, Gm26940, Mir219c, Brd2, H2-DMa, Ppt2, Gm20460, Dxo, Whr1, C2, Gm20547, Ehmt2, Neu1, Ddah2, Prrc2a, Gm17705, Atp6v1g2, Nfkbil1, Ddx39b, Gm22589, Mir8094, Cdsn,
Gtf2h4, Ddr1, ENSMUSG00000086867, 4833427F10Rik, Nrm, Ppp1r18, Dhx16, H2-T24, ENSMUSG00000092224, ENSMUSG00000092317, Gabbr1, Or2h2, Ptchd4, Pla2g7, Runx2, Cdc5l, B230354K17Rik, Aars2, 4930542M03Rik, Gtpbp2, Mrpl2, Klc4, Trerf1, Unc5cl, Rftn1,
Sgo1, Safb2, Gpr108, Ddx11, Akain1, ENSMUSG00000096988, ENSMUSG00000097282, Ndc80, Mettl4-ps1, Clip4, ENSMUSG00000081492, Gm17315, Atl2, Cox7a2l, Calm2, Crem, Gm6225, Rab18, Ccny, Colec12, Gata6, Osbpl1a, Impact, ENSMUSG00000117536, Zfp521,
Trappc8, Dtna, Proc, Cdc25c, ENSMUSG00000097755, Etf1, Paip2, Gm50163, Pcdhgc5, Gm38182, Dele1, 1700086O06Rik, ENSMUSG00000118002, Snx2, Snx24, Cep120, C330018D20Rik, Slc6a7, Pdgfrb, Onecut2, Zfp532, Impa2, Prelid3a, Gm30641, Poli,
Mbd2, Ier3ip1, ENSMUSG00000117732, F830208F22Rik, Slc66a2, 4930445N18Rik, Cpt1a, Tcirg1, Ndufs8, Aldh3b1, ENSMUSG00000024869, Gm16312, Nudt8, 4833408A19Rik, Pitpnm1, ENSMUSG00000097233, Carns1, Tbc1d10c, Ppp1ca, Gm50251, Gm50230, Clcf1, ENSMUSG00000117873, ENSMUSG00000093346, Pold4,
Syt12, Lrfn4, Rbm4, Gm54420, Map3k11, Pcnx3, Slc25a45, Sac3d1, Arl2, Gm14968, Plcb3, Nxf1, Taf6l, Lrrn4cl, Ubxn1, Tut1, Fads2, ENSMUSG00000118330, Tmem216, Prpf19, Vps13a, ENSMUSG00000118047, Cemip2, Gm50136, C330002G04Rik,
2410080I02Rik, Zng1, Plgrkt, Cstf2t, Rnls, Acta2, Kif20b, Tnks2, Btaf1, Arhgap19, Frat2, Rrp12, Zdhhc16, Exosc1, Hoga1, Morn4, Loxl4, Pyroxd2, Pax2, Tlx1, Sufu, Borcs7, Calhm2, Stn1, Slk,
ENSMUSG00000092966, Itprip, ENSMUSG00000118369, Gm16298, Ccdc186, Ablim1, ENSMUSG00000092655, Cdnf, Msantd7, Hspa14, Fam107b, ENSMUSG00000087355, Frmd4a, Camk1d, Celf2, Atp5f1c, Kin, Itih2, Gm13293, Pfkfb3, Mindy3, Spopl, Gm13415, Rabl6, Ubac1,
Gpsm1, Ralgds, Slc27a4, Spout1, Miga2, Dolpp1, ENSMUSG00000075416, Tor1b, Mir3154, Mir199b, Ptges2, Niban2, Gm13523, Gapvd1, Ptgs1, Gm13589, Gm25081, ENSMUSG00000108210, Arpc5l, Tnfaip6, Fmnl2, ENSMUSG00000086578, Spc25, Dync1i2, Sp9,
Scrn3, Cirsr, Agps, Ctnnd1, Ypel4, Ptprj, Fnbp4, Acp2, ENSMUSG00000086206, Cstpp1, Accs, Alkbh3, Gm10801, Cd44, Nat10, Caprin1, Gm13878, 4930547E08Rik, Platr14, Kif18a, Nop10, Slc12a6, ENSMUSG00000096764, Gm28183, ENSMUSG00000093368,
Bahd1, Rpusd2, Gm14137, Chac1, Oip5os1, Ehd4, Haus2, Lrrc57, Tmem62, ENSMUSG00000105465, Serf2, Frmd5, Terb2, Patl2, Duoxa1, Sqor, Blvra, Anapc1, ENSMUSG00000086637, Vps16, Pced1a, Adissp, ENSMUSG00000087405, Spef1, Cdc25b,
Ap5s1, Pank2, Prnp, Prn, Rassf2, Gm14052, Crls1, Gm14104, Plcb4, Kif16b, Xrn2, Cstdc2, E130215H24Rik, Foxs1, Trpc4ap, Cep250, Mafb, Lpin3, Fitm2, ENSMUSG00000053353, Ccn5, Zfp335, Zfp335os, Slc2a10, Slc9a8,
Gm11475, Mocs3, Dpm1, ENSMUSG00000093752, Gm22704, Gm14260, Mc3r, Ctcfl, ENSMUSG00000087382, Nelfcd, Gm14444, Gm14393, Gm14413, ENSMUSG00000078868, ENSMUSG00000078865, Rtel1, Lrrcc1, Ca2, Armc1, Cp, Cpb1, Mir3092, Pld1, Tnik, Rpl22l1,
ENSMUSG00000103827, Mynn, Usp13, Ccdc39, Mccc1, Mccc1os, Acad9, Anxa5, 1810062G17Rik, Mir7009, ENSMUSG00000083388, Afg2a, Nudt6, Rpl31-ps15, Jade1, ENSMUSG00000103843, Slc7a11, Noct, Mgst2, Sohlh2, Gm34240, Miso1, Gmps, Rsrc1, Mfsd1,
Fstl5, Tmem144, Map9, Rbm46, Gm26771, Tmem131l, Trim2, Fbxw7, Lrba, Nes, Gpatch4, Iqgap3, Smg5, Slc25a44, Rusc1, Efna3, Pmvk, 4632404H12Rik, Il6ra, Gm42809, Tpm3, Gm42674, ENSMUSG00000104229, Tuft1, ENSMUSG00000085250,
Psmd4, Pip5k1a, Sema6c, Gabpb2, Gm16740, Mllt11, Arnt, Mrps21, C920021L13Rik, Ciart, Plekho1, Vps45, Otud7b, H3c13, Gm42743, Gm20628, H2bc18, ENSMUSG00000074398, Sec22b, Gm15999, Notch2, Zfp697, Mab21l3, A230001M10Rik, Gm25199,
Gm43066, Olfml3, Ptpn22, Phtf1, Phtf1os, ENSMUSG00000104973, ENSMUSG00000105355, Inka2, Lrif1, Csf1, Psrc1, Gm12522, Cfap276, Elapor1, ENSMUSG00000088185, Gm43435, Tmem167b, Slc25a24, Gm19391, Vav3, 1700061I17Rik, ENSMUSG00000106455, F3, Gm43823, Bcar3,
Tram1l1, Gm43765, Gm16958, Ap1ar, Gm43653, Gar1, Cisd2, Gm567, Gm5105, Pdlim5, Gbp2, Znhit6, Bcl10, Prkacb, Ttll7, Gm42949, ENSMUSG00000105698, Rabggtb, Gm43400, Gm6510, Depdc1a, Fsbp, Pdp1, 1700123M08Rik, Cibar1,
Runx1t1, Ripk2, Parail, Ccnc, Coq3, Ufl1, Aco1, Atosb, ENSMUSG00000096974, Unc13b, Rusc2, Reck, Glipr2, Gne, Trmt10b, Shb, Tdrd7, Nr4a3, Cavin4, Ugcg, Pole3, 4933430I17Rik, Rgs3, Tlr4, Lurap1l,
Gm11413, ENSMUSG00000086413, Dennd4c, Cdkn2a, ENSMUSG00000085710, Patj, Kank4os, Atg4c, Pgm1, Cachd1, Oma1, Lrp8, Lrp8os3, Slc1a7, Scp2, Cdkn2c, Agbl4, Gm24045, Pdzk1ip1, Mknk1, Lrrc41, Uqcrh, Mast2, Prdx1, Ccdc163,
Mmachc, Dynlt4, Btbd19, ENSMUSG00000095676, Elovl1, Ebna1bp2, Cfap57, Gm12898, Ctps1, Rlf, Mycl, Pabpc4, Macf1, Fhl3, Sf3a3, Cdca8, Airim, Trappc3, Adprs, Zscan20, A3galt2, Azin2, ENSMUSG00000087575, Rbbp4, Zbtb8os,
Ccdc28b, Txlna, Khdrbs1, Mecr, Sh3bgrl3, Pdik1l, Syf2, Runx3, C1qb, Zbtb40, ENSMUSG00000101493, Pink1, ENSMUSG00000098364, Mul1, Mrto4, Emc1, Padi2, Necap2, Fblim1, Plekhm2, 4930455G09Rik, Pdpn, ENSMUSG00000082334, Mfn2, Nppa,
Ubiad1, Kif1b, ENSMUSG00000084807, Gm53001, ENSMUSG00000082140, Gm13091, Thap3, Acot7, Rpl22, Gm13174, A430005L14Rik, Smim1, Tprg1l, ENSMUSG00000086810, Tnfrsf14, Gnb1, Nadk, Tmem240, 1500002C15Rik, Acap3, Pusl1, Gm16008, Krit1, Ankib1, ENSMUSG00000105864,
Abcb1b, Gm5106, Crot, ENSMUSG00000099209, Gm37153, Tmem243, Gm42451, Orc5, 6030443J06Rik, Gm43058, ENSMUSG00000106269, Kcnh2, ENSMUSG00000086769, Abcb8, Slc4a2, Cdk5, Tmub1, ENSMUSG00000105858, Rheb, Prkag2, ENSMUSG00000088842, Actr3b, Gm43611, Ube3c, Abhd1,
Preb, Cad, Mpv17, ENSMUSG00000101678, Gtf3c2, Nrbp1, Gm9970, Fndc4, Slc4a1ap, Supt7l, Gm43660, Ppp1cb, Pisd, Ctbp1, Nelfa, Rnf4, Tnip2, Gm42867, Gm15650, Psapl1, Tbc1d14, Bod1l, Gm7854, Ncapg, 1600023N17Rik,
Dhx15, 9230114K14Rik, Rbpj, Pcdh7, 5830416I19Rik, Wdr19, Tmem33, Gm40314, Gm43717, Gm43499, Gm18593, Ppat, Paics, Polr2b, Noa1, Gm34648, Cenpc1, Rchy1, Thap6, Cdkl2, Naaa, Cxcl10, Shroom3, Gm43144, Bmp2k,
Gm9484, ENSMUSG00000089809, Gm26519, Gm43423, Dipk1a, Tmem175, Gak, Ankle2, ENSMUSG00000104970, Ulk1, Gm43676, Srrd, Hps4, 2900026A02Rik, Sart3, Iscu, Ankrd13a, Git2, Gm9936, Mlec, Pop5, Dynll1, ENSMUSG00000086368, Sirt4, ENSMUSG00000094377,
ENSMUSG00000096243, ENSMUSG00000086849, Gm7538, Tbx3, Oas3, Gm43069, Trafd1, Gm42020, Mapkapk5, Adam1a, Gm42878, ENSMUSG00000104872, Ppp1cc, P2rx7, Gm38102, Hip1r, Gm43661, Arl6ip4, Psph, Cct6a, Sumf2, Phkg1, Chchd2, Chchd2l2, Tpst1,
Gm42885, Mir7228, Tmem270, Bcl7b, Gm43123, Dtx2, Plod3, Znhit1, Trim56, Srrt, Epo, Gnb2, ENSMUSG00000090873, Mospd3, ENSMUSG00000105408, Pcolce, Nyap1, Spacdr, Gpr146, Chst12, Spdye4b, Rbak, Zfp316, BC030343, Ints15,
Gm42501, Eif2ak1, Aimp2, ENSMUSG00000079109, Baiap2l1, Dmrt1i, Arpc1a, Zkscan14, Zkscan5, Gm25091, Gm23202, Rasl11a, Pomp, Slc7a1, Ubl3, Katnal1, Gm15406, Gm42788, Gm20714, Pon2, Gm44129, Tmem168, Gpr85, Smim30, 1110019D14Rik,
Tes, Gm15473, Cav2, Gm29591, Met, Wnt2, Ing3, Snd1, Calu, Atp6v1f, Cep41, Slc35b4, Akr1b8, Bpgm, Ptn, D630045J12Rik, Luc7l2, Adck2, Zfp775, ENSMUSG00000107488, Skap2, Gm44077, ENSMUSG00000085412, Hoxa1, Hotairm1,
ENSMUSG00000098537, ENSMUSG00000098536, ENSMUSG00000098749, ENSMUSG00000099068, 5730596B20Rik, Gm29430, Hoxa5, Hoxa7, Tax1bp1, Gm43966, Gm44427, Kdm3a, Snord94, Gm45051, Rnf181, Vamp5, Mat2a, Particl, Hk2, Dguok, Tex261, Sfxn5, Rab11fip5, Tprkb, Nat8f1,
Snrpg, A430078I02Rik, Aplf, E230015B07Rik, Cnbp, ENSMUSG00000107798, Kbtbd12, Abtb1, Gm15612, Vmn1r-ps26, Vmn1r43, Vmn1r42, Gm45828, Grip2, Mrps25, Tmf1, Arl6ip5, Gm44116, Crbn, Camk1, Emc3, Fancd2, Plxnd1, Depp1, Zfp637,
Bms1, Cacna1c, Adipor2, Wnk1, Kdm5a, ENSMUSG00000093409, Bcl2l13, Klrg1, Apobec1, C1s1, Gm20531, Mlf2, Gapdh, Ltbr, ENSMUSG00000106843, Tspan11, Foxm1, Rhno1, Fkbp4, Gm10069, Clec2d, Gm34224, ENSMUSG00000107565, Fam234b, Arhgdib,
ENSMUSG00000107734, Mgst1, Spx, Lmntd1, Rassf8, ENSMUSG00000085658, Sspn, Fgfr1op2, Ints13, Bmal2, Klhl42, Pthlh, Dennd5b, Bicd1, Myadm, Tfpt, Prpf31, Rdh13, Brsk1, Shisa7, Zfp628, U2af2, Gm45133, Gm45069, Zfp667,
Zfp110, Napa, Meis3, Dhx34, Bbc3, Gng8, ENSMUSG00000108671, Calm3, Hif3a, Rtn2, Nectin2, Gm19345, Zfp180, Irgq, Gm53033, Tex101, Atp1a3, Zfp574, 4732471J01Rik, Bckdha, Exosc5, Hnrnpul1, Rab4b, Sptbn4, Blvrb,
Sertad1, ENSMUSG00000077711, Plekhg2, Zfp27, Mir7668, Gm44872, Alkbh6, Hspb6, Proser3, Mir9769, Usf2, Gm17077, Fxyd5, Wtip, Lsm14a, ENSMUSG00000108732, Dpy19l3, Zfp507, E130304I02Rik, 1600014C10Rik, Plekhf1, Gm6871, Zfp977, Gm2381, Gm17768,
Zfp936, EU599041, Myh14, Prr12, Flt3l, Lin7b, Tulp2, Bcat2, Lmtk3, Gm5331, Ldha, Gm14377, E2f8, Gas2, Mir344b, Mir344, Mkrn3, Gm45054, Mtmr10, Gm45212, ENSMUSG00000109329, Gm39027, Rgma, Mfge8, Zscan2,
Btbd1, Gm39043, Tlnrd1, Gm2546, Gm44861, Picalm, 2310010J17Rik, Ccdc89, Gm44507, Arrb1, Coa4, Mrpl48, Fchsd2, Lamtor1, Tomt, Trim68, Trim6, Dnhd1, Nrip3, Eif4g2, Galnt18, Mical2, Parva, Pik3c2a, ENSMUSG00000108461,
Gm44652, Gm15774, Gm4973, Sh2b1, Coro1a, Kif22, Ctf1, Gm21974, Vkorc1, Ate1, Dhx32, Fank1, Nps, Pwwp2b, Zfp941, Ifitm3, Gm45299, Eps8l2, Cracr2b, Tspan32os, Mrgpre, Fgf4, Gm16180, Abhd13, Lig4,
3930402G23Rik, Ing1, 4931415C17Rik, Slc9d1, Dcun1d2, ENSMUSG00000107742, Gm7669, ENSMUSG00000084945, Vps36, Mrps31, Gm45453, Plat, Gm24735, ENSMUSG00000106605, Fnta, Thap1, 2310008N11Rik, ENSMUSG00000109603, Plpbp, ENSMUSG00000091154, Rab11fip1, Rnf122, Tti2, Snord13, Ppp2cb,
Gtf2e2, ENSMUSG00000049476, ENSMUSG00000110015, Ppp1r3b, Gm45469, Eri1, Prag1, ENSMUSG00000085445, Pcm1, Ccdc110, Ufsp2, Cfap96, Cenpu, Klhl2, Tma16, Slc18a1, Atp13a1, Gatad2a, Ell, Ifi30, ENSMUSG00000110575, Kcnn1, ENSMUSG00000020887, Ushbp1, Abhd8,
Bst2, Mvb12a, Unc13a, Zfp617, Tpm4, Nwd1, Hmox1, Slc10a7, Rbmxl1, Lsm6, Gm9725, Tbc1d9, ENSMUSG00000074228, Scoc, Ndufb7, Dnajb1, Podnl1, D8Ertd738e, Trmt1, Nacc1, Zfp791, Orc6, N4bp1, Cyld, Chd9,
ENSMUSG00000110524, Nup93, Kifc3, Gins3, Setd6, ENSMUSG00000110661, Got2, Gm45258, Ciao2b, Tppp3, Ripor1, Slc7a6, Smpd3, Ist1, Vac14, Glg1, Mir1957b, Zfp1, Tmem170, Gm15655, Cmc2, Cenpn, Atmin, Osgin1, A330074K22Rik,
Gins2, ENSMUSG00000097773, Map1lc3b, Klhdc4, ENSMUSG00000077421, Zfpm1, Mvd, Rnf166, Ctu2, Vps9d1, Zfp276, Trim67, Coa6, Mir21c, Tmem123, Mir5618, Vstm5, Chordc1, Olfm2, Dnmt1, S1pr2, Raver1, ENSMUSG00000086016, ENSMUSG00000111497, Tyk2,
Keap1, Ilf3, Mir199a-1, Cnn1, Bmper, Herpud2, Gm29642, Acad8, Thyn1, Vps26b, Ncapd3, Igsf9b, Barx2, Gm27240, St3gal4, 4930581F22Rik, Cdon, Gm48736, ENSMUSG00000110981, D630033O11Rik, ENSMUSG00000060380, Nxpe4, Gm5617, Rbm7, Nnmt,
Cryab, Hspb2, Gm25558, Arhgap20, Cib2, Neil1, Fam219b, ENSMUSG00000097445, Clk3, Rec114, Gm49334, ENSMUSG00000052143, Map2k5, Smad6, Snapc5, Gm17749, Plekho2, Snx1, Ca12, Aph1b, Lactb, Mir190a, Ice2, Anxa2, Gm38111,
Leo1, Gsta13, Cgas, Irak1bp1, Gm29164, Tpbg, Rwdd2a, Pgm3, Syncrip, Zfp949, Plscr1, Xrn1, ENSMUSG00000097777, Lrrc78, ENSMUSG00000100522, Rasa2, Copb2, ENSMUSG00000051074, Prr23a2, Prr23a3, ENSMUSG00000084539, ENSMUSG00000100346, Abhd14b, Abhd14a, Pcbp4,
Gm28959, Rad54l2, Mapkapk3, Cyb561d2, Rassf1, Hyal3, ENSMUSG00000102324, Inka1, Rhoa, Tcta, Lamb2, Ndufaf3, ENSMUSG00000092915, ENSMUSG00000103103, Mir191, Slc25a20, ENSMUSG00000025646, Plxnb1, Map4, Dync1li1, Gm31410, Myd88, Exog, 4930516B21Rik, ENSMUSG00000110730,
Gm47108, Higd1a, ENSMUSG00000111079, Limd1, Wdr45, Gm45208, Tfe3, Gm14636, Ndufb11, Rbm10, Cdk16, Mir5617, Timp1, Wdr44, Septin6, Utp14a, Usp26, Eola1, Slc6a8, Tafazzin, Dnase1l1, ENSMUSG00000015290, F8, Fundc2, Eif2s3x,
Zc4h2, Gm14860, Slc16a2, Rlim, 5330434G04Rik, Brwd3, 2810403D21Rik, Taf7l, Bex2, Bex3, Morf4l2, Tmsb15b2, Tbc1d8b, Tsc22d3, Psmd10, Atg4a, Col4a6, Lrch2, Tspyl2, Acot9, Pdha1, Phka2, Ca5b, Vegfd, Tmsb4x,
Msl3
